microRNA set: extrinsic apoptotic signaling pathway via death domain receptors
Species: Homo sapiens
Database: miEAA, miRPathDB GO Biological process mature

microRNAs (32):
hsa-miR-106a-5p, hsa-miR-125b-5p, hsa-miR-126-3p, hsa-miR-128-3p, hsa-miR-133b, hsa-miR-135a-5p, hsa-miR-143-3p, hsa-miR-146a-5p, hsa-miR-17-3p, hsa-miR-17-5p, hsa-miR-181a-5p, hsa-miR-181b-5p, hsa-miR-182-5p, hsa-miR-18a-5p, hsa-miR-19a-3p, hsa-miR-200c-3p, hsa-miR-21-5p, hsa-miR-221-3p, hsa-miR-222-3p, hsa-miR-23b-3p, hsa-miR-26a-5p, hsa-miR-26b-5p, hsa-miR-29a-3p, hsa-miR-29b-3p, hsa-miR-29c-3p,
hsa-miR-3201, hsa-miR-34a-5p, hsa-miR-376c-3p, hsa-miR-448, hsa-miR-4791, hsa-miR-518c-3p, hsa-miR-624-3p
